Organism: Mus musculus
Source: miEAA, miRWalk GO mature

microRNAs (8):
mmu-miR-706, mmu-miR-17-5p, mmu-miR-26a-5p, mmu-miR-30e-5p, mmu-miR-19b-3p, mmu-miR-15a-5p, mmu-miR-136-5p, mmu-miR-297a-5p

microRNA set: GO0015804 neutral amino acid transport
